protein binding involved in protein folding
Homo sapiens, Harmonizome dataset GO Molecular Function Annotations

Interacting selectively and non-covalently with any protein or protein complex (a complex of two or more proteins that may include other nonprotein molecules) that contributes to the process of protein folding. (Gene Ontology, GO_0044183)

Link: http://amigo.geneontology.org/amigo/term/GO:0044183
Set type: molecular function
Association: gene-molecular function associations from curated gene annotations
Measurement: association by literature curation

Genes (9):
CALR, PFDN1, CALR3, PFDN2, DNAJB8, RIC3, CD74, PDCL3, CLGN
